Gm14540
Mus musculus, miEAA, NPInter mature

microRNAs (3):
- mmu-miR-139-5p
- mmu-miR-1928
- mmu-miR-217-5p
